# HJV or HAMP-related hemochromatosis

Organism: Homo sapiens
Source: Orphanet rare diseases and associated genes

An early-onset and most severe form of rare hemochromatosis characterized by the usual features of hemochromatosis accompanied by cardiomyopathy and hypogonadism.

Associated genes (2):
- HAMP (hepcidin antimicrobial peptide): disease-causing germline mutation(s) (loss of function), PMID:20301349
- HJV (hemojuvelin BMP co-receptor): disease-causing germline mutation(s) (loss of function), PMID:20301349

Identifier: ORPHA:79230
Parent terms: is a Non-HFE-related hemochromatosis
